GO term: G-quadruplex DNA binding
Species: Aspergillus nidulans FGSC A4
Database: Gene Ontology annotations
Description: Binding to G-quadruplex DNA structures, in which groups of four guanines adopt a flat, cyclic Hoogsteen hydrogen-bonding arrangement known as a guanine tetrad. The stacking of guanine tetrads results in G-quadruplex DNA structures. G-quadruplex DNA can form under physiological conditions from some G-rich sequences, such as those found in telomeres, immunoglobulin switch regions, gene promoters, fragile X repeats, and the dimerization domain in the human immunodeficiency virus (HIV) genome.
Identifier: GO:0051880
Synonyms: G quadruplex DNA binding; G quartet DNA binding; G-DNA binding; G-quartet DNA binding; quadruplex DNA binding; tetraplex DNA binding
Parent terms: is a DNA binding
Aspect: molecular function
Evidence codes: IBA biological aspect of ancestor; IEA electronic annotation

Genes annotated directly (1):
- ANIA_03619 (MRX complex DNA-binding subunit): enables, IBA; IEA

Genes annotated directly: enables, IEA (4):
ANIA_00556, ANIA_05617, ANIA_07143, ded1
